microRNA: hsa-miR-297
Species: Homo sapiens
Database: DIANA-TarBase v9

Targets supported by HITS-CLIP (402):
SOCS5, CCDC186, UQCRFS1, UHMK1, MAGI1, INPP1, SF3B1, SNX10, SYN2, ARFGAP2, CRYZ, ZMPSTE24, GIT2, TRIM33, WDR7, CDKL2, ZNF639, INSIG2, SYNE1, NRXN2, NIPSNAP2, HERPUD1, KRIT1, BAG5, MICAL3,
CLASP1, TCEAL1, RYR2, TMEM231, UBR3, INO80, ZNF280D, CHIC1, ARHGAP21, CAMTA1, CAP1, MRPL52, NFASC, VAPB, ABHD10, GFOD1, TTL, FUT9, ANK3, STARD9, CACNB4, INPP4A, MEF2A, LAMP2, PLEKHA2,
DNER, CAMK2G, SESN3, FOXN2, USP34, NUP160, PTPRD, EIF3H, FZD3, TTC8, KIF2A, MYEF2, ADAM22, GRHL1, PCF11, GLT8D1, DDX1, SLMAP, PCDH11X, ADCY9, UTRN, DAP, CDK5RAP2, ARID1B, PACSIN1,
GNAI1, CASD1, ZMYM6, KIF3B, FNDC3B, ELK4, CDH6, FAT3, HERC2, RUBCN, SAR1B, PDE10A, RNF148, SLITRK2, GRIN2B, RUNDC3B, PIAS1, ARFGEF1, METAP2, OLFM1, RBFOX2, MKX, VWA8, TBC1D8B, UBE3C,
CLUH, ZNF326, CP, SMC2, RPL37A, UQCRC2, WAPL, SRP72, SRSF1, NSD2, CPAP, CDKN1A, CHST10, SLITRK5, ENSG00000255330, GOLIM4, LIMCH1, KIF5C, NLGN1, ZIC2, SBNO1, FLRT2, WNK1, ITCH, PPP2R2D,
CPT2, PRPF8, KCNJ3, BTBD3, PTPRG, STXBP5, HMGB3, CC2D2A, TJP1, EIF3J, CNOT1, SLC7A14, FRYL, TANGO2, SP1, CSMD3, HECTD1, CACNB1, ZMIZ2, TRIM36, GLRA2, TOM1L2, GNB4, MAPK8, NFAT5,
PIP4K2C, TPP2, FAM135A, GCLM, GARS1, PRKDC, ATP6V1A, TOX4, ALCAM, HOMER1, NUDT11, ZNF24, PCMT1, KIAA0408, NDUFB9, TM7SF3, NDNF, SESTD1, CYP1B1, ENSG00000266086, ATG13, KIF1B, GLCCI1, HOOK1, ACLY,
MYO5A, RPN1, ENSG00000271741, TMEM87A, SLC24A2, STRAP, GPS1, LDLRAD4, INSYN2B, RAP2A, PLCE1, ITM2C, RORB, ATL1, DYNC1H1, EAF1, TRIO, SNRNP200, PKD2, OSBPL1A, OPA1, SUCO, HCN1, ITM2A, ADGRL2,
CDH2, GLYR1, COL11A1, CACHD1, RC3H2, MOSPD2, PTGR3, MAP2K2, RAB21, GIGYF1, PDE4A, SLITRK3, GPATCH2L, GSPT2, PDZRN3, PDS5A, EIF2AK1, GABRB3, PAPSS2, POMK, FAR1, SLC12A2, DSCAML1, QRICH1, GEMIN4,
AHCYL2, EPC1, THUMPD3, PHACTR3, TAOK1, LRP12, MTRF1L, EXOC6, GFM1, FNDC3A, RPRD1A, ARHGAP5, TBL1XR1, DNAJC13, TBC1D23, VPS13D, ECPAS, OSBPL10, LAMB2, MRFAP1, IL7R, BBS2, KLHL29, POLR2F, BICRAL,
ENSG00000285253, EPHB1, VPS13B, CCDC126, FAM149B1, MSH6, DDR1, ECE1, FOXJ3, ZNF503, BRAF, TFG, NRN1, SESN1, GNG5, KDR, COMMD3-BMI1, MIGA1, CLPTM1L, ARRDC3, BIRC2, CREBL2, APPL2, PRKAR2B, OLA1,
WDR3, FBXO11, FURIN, ZBTB20, TIA1, CLSTN2, SCD, EI24, SAMD12, AGO3, JARID2, CUEDC2, EFNA1, LRRC8D, UBR2, DPP6, LRP1B, SLC38A5, MBLAC2, RIMS2, TXNRD1, DMXL1, BPTF, NT5DC3, FYB1,
CARF, ELAVL3, CACUL1, TEX30, DYRK1A, AFF3, PDZD8, ENSG00000287856, RNF139, DNM3, ATL3, GUCY1B1, PDS5B, DMXL2, VLDLR, SUGP1, ARFGEF2, MTO1, RBM12B, ZNF385D, PDCD6IP, CDH18, SMARCC2, CD99L2, GCC2,
GPR37L1, DNAAF11, SORCS1, NFE2L1, PPP2R2A, RBM12, TSPYL5, OGT, INSM1, DIP2B, FMR1, TAFA2, ABCC9, UBR4, CSMD1, PTPA, GSK3B, NCKAP1, UBA3, COLEC12, RICTOR, SECISBP2L, GLIPR1, NAP1L1, ATP6V1H,
KIF1A, CLIP4, UNC13C, NR4A2, LRRC7, SLC1A3, CXADR, IPO7, WDR83, KCNJ6, SMARCA2, RIC1, RIMS1, TBCC, DYM, LARP4B, DDX5, RALGPS2, CPD, WWP1, EGLN1, SLC12A5, ANK2, SCG3, GRM3,
STK25, ICE2, PAK5, TUBD1, DAPK1, SOS1, TASOR, XKR6, FAM199X, PPP2R5C, MYO9A, GBE1, FABP7, HECTD3, CPEB4, VDAC2, FBXW7, ACTR3B, EYA4, NCOA7, TMED5, SETD5, CDIP1, GLG1, FNIP2,
PTEN, NUFIP1

Targets supported by HITS-CLIP, Luciferase Reporter Assay (1):
CHUK

Targets supported by Luciferase Reporter Assay (3):
- MAP3K7 (mitogen-activated protein kinase kinase kinase 7)
- TAB3 (TGF-beta activated kinase 1 (MAP3K7) binding protein 3)
- TRAF5 (TNF receptor associated factor 5)
